Organism: Homo sapiens
Source: Harmonizome dataset GO Cellular Component Annotations 2023
Set type: cellular component
Association: gene-cellular component associations from curated gene annotations
Measurement: association by literature curation

Genes (185):
PSMA2, OSTF1, CFD, GUSB, CLU, CD300A, PSMB7, PSMD7, DSC1, QPCT, PPIE, GAA, PRCP, YPEL5, APEH, SERPINA1, AMPD3, DOK3, CLEC4D, CAPN1, CD93, ITGAX, FPR1, DDX3X, ASAH1,
PSMD6, ADAM8, HSP90AA1, FCAR, MAPK1, JUP, PGAM1, PSMC3, CSTB, FCN1, CR1, GSN, SERPINB12, CD58, DIAPH1, ATAD3B, HUWE1, PLEKHO2, CTSB, CAB39, GSDMD, HSP90AB1, GLB1, ALDOA, EEF2,
XRCC6, ARL8A, PSMD12, SIGLEC14, NCKAP1L, PSMD2, PAFAH1B2, PFKL, ALAD, SLC11A1, ATP6V0C, FTH1, ARSB, VCL, NME2, MGAM, CANT1, LTA4H, PSMA5, LILRA3, PKM, TCIRG1, LAMP1, GYG1, LILRB2,
HSPA8, NBEAL2, HSPA6, CTSH, APAF1, HSPA1B, SRP14, PSMD11, GSTP1, FCER1G, HBB, DYNLL1, IMPDH1, CLEC4C, NFASC, CDK13, ATP6V0A1, CDA, FPR2, SERPINB10, COPB1, PDAP1, PTPRN2, UBR4, ACTR2,
A1BG, MNDA, LAMTOR1, ATP6AP2, MAPK14, GNS, LRG1, ITGB2, PRDX4, PGM2, PSMD14, DSP, CRISPLD2, SIGLEC5, CCT8, C1orf35, LAMP2, TNFAIP6, PSMD13, ENPP4, KPNB1, IMPDH2, ADGRE3, EEF1A1, VCP,
ARPC5, CAND1, AMH, PKP1, HK3, AP2A2, KRT1, STBD1, SERPINB6, FGL2, DERA, BIN2, PRG2, PSMD3, CD55, RHOA, PPIA, COTL1, PSMB1, AGL, MMP9, DYNC1LI1, ACTR1B, ALOX5, CSNK2B,
PSMC2, CTSS, TIMP2, IDH1, PGM1, DYNLT1, MVP, GMFG, ACTR10, CALML5, TBC1D10C, CAT, PYGL, RAC1, ATG7, CST3, GPI, PNP, ACLY, DBNL, COMMD3, SIRPA, HSPA1A, DSG1, LGALS3,
SLC2A3, CTSD, TMEM179B, ILF2, CTSZ, KCMF1, ALDOC, COMMD9, VPS35L, HMGB1

Gene set: ficolin-1-rich granule
Link: http://amigo.geneontology.org/amigo/term/GO:0101002
